CDK10 IDG kinase ARCHS4 coexpression
Homo sapiens, Enrichr library ARCHS4 IDG Coexp

Set type: genes whose expression correlates most with the named gene across public RNA-seq samples
Resource: http://amp.pharm.mssm.edu/archs4

Genes (299):
JRK, RP11-229P13.2, LPAL2, RPL21P123, SMIM22, PPP1R12C, KMT5C, GLI4, MLXIP, SNAPC4, BAP1, PGGHG, DMWD, SH3GLB2, RPSAP48, TOGARAM2, FER1L4, MAB21L3, ITPRIPL1, ZNF812P, TELO2, PPP1R37, HOXC4, WIPF2, KRT18P65,
ZNF209P, NRG4, CTC-539A10.7, VARS2, TMEM259, AC005086.2, ADAMTSL3, NSUN5P1, ZDHHC24, MAN2C1, MOCS3, ACVR2A, CIAO3, WASH3P, RPUSD1, EXO5, PARP6, TP53AIP1, GYG2P1, ASB15, GOLGA3, ITGA8, TMEM91, FGF22, GRAMD4P3,
SIRT6, RPS9P1, MYO15B, KRT26, SMIM31, ACAP3, CCNL2, KIR3DX1, TMEM78, HS3ST1, FAM86HP, LRRC14, EDRF1, ZNF774, TRPM4, RP11-534L20.4, NEDD4, XRCC3, NOL12, PIGQ, SLC12A9, ANKZF1, UQCC3, PLEKHM1P1, GATAD1,
HSP90AB7P, LENG8, KRT18P57, IHO1, SPIRE2, RTEL1, AC009133.22, GTF2H2, GNRHR2, RSPH3, RASSF6, RP11-514P8.6, PLA2G6, PIWIL1, SSH3, ZNF154, FAM9B, PNPO, KRT18P21, FASTK, ADGRB3, CC2D1A, SYNJ2BP, CEMP1, KCNK6,
ANO9, USP8, KIFC2, PATE2, QTRT1, HOOK2, ERCC4, TAF1C, SCRIB, LIN52, CGAS, METTL25B, SPAG4, RNF24, FADS3, ZNF716, AVL9, LRG1, ETF1P2, WDR90, KLHDC4, RP11-119H12.1, PATL1, LTBR, MTND2P12,
NOXA1, KRT18P48, PVRIG2P, SCNN1D, RP11-192H23.4, D2HGDH, WASH6P, FAM228B, FSTL4, MRPS31P2, BBS5, MAMDC4, HERC2P8, RP11-820K3.2, POM121B, LRCH4, ASPSCR1, RP11-1029F8.1, RHPN1, DCAF15, SDHAP3, SIRT7, CLN3, HERC2P5, GSTZ1,
FAM193B, FNBP1P1, SFI1, ADCK5, SEMA4C, TLR3, RBM22P2, C2CD3, EPB41L4A, DTX2P1, CRACR2B, SFT2D2, PILRB, TLCD3B, RP11-617J18.1, PDZD7, RTEL1-TNFRSF6B, CLCC1, TUBGCP6, SPATA20, TRIM56, PPP1R16A, NEGR1, BPNT1, CA5A,
TCF25, TTC17, DRD1, GOLM2, AC073065.3, RP4-682C21.2, RP11-124L9.1, CDK5RAP3, ELOCP33, GFOD2, CNKSR3, FBRSL1, PCSK7, CTD-2521M24.4, C2CD2L, RPS27P25, FBXL6, IDUA, RABEP2, SLC2A4, SPATA4, ROPN1B, NMNAT1, MTHFD2P1, RPSAP45,
CARD14, FLYWCH1, RDH13, PLA2G10, CFAP74, RP11-440E5.1, DNASE1, ORC4, GTF2IRD2, COMTD1, PLD5, ZNF397, HLA-V, VRK3, RP11-457M11.6, RP11-290L7.3, JAG2, MICALL2, GDPGP1, ZNF713, SUN3, ANKRD13D, NATD1, SLC25A29, RHOT2,
DDX11, TYK2, NADSYN1, RP11-318G8.2, CFAP221, TSLIG3C, DPP3, CENPT, MROH1, TBC1D8B, PEAK1, STRA13, RP11-331G2.6, LMX1B, COMMD4, SH2B1, SCX, MYCBPAP, AP4S1, HAGHL, RP11-567M21.3, PDE12, RP11-333E13.4, RP11-216L13.17, NPEPL1,
CCL28, GIGYF1, FAM197Y2, ESPNP, C6orf141, PMPCAP1, EME2, C4orf36, SLC27A5, LILRA5, SLC9A4, PEAK3, TSC2, POLR2J3, TOP3BP1, SPINT2, SINHCAFP3, RP9P, TRIM41, RALGPS1, LRRN4CL, ELMO3, RP11-346I3.2, PEX16, AP000347.2,
TEDC1, SYN3, WDR97, FBXL17, RP11-503N18.5, PIDD1, SDHAP1, ZNF785, RPSAP36, ZNF620, SGSM2, WTIP, SLC7A5P2, CHST12, FHIP2B, AP000721.4, ZFTRAF1, TTLL3, ZNF556, NUGGC, GCDH, MAMLD1, OPA3, ZNF66
